otocyst (part 1 of 2)
Mus musculus, Alliance of Genome Resources curated wild-type expression

Identifier: EMAPA:16669
Parent terms: part of inner ear
Child terms with annotated genes: otocyst mesenchyme (22); otocyst epithelium (71); endolymphatic appendage (68)
Aspect: anatomical structure

Genes expressed here (701):
- 4833439L19Rik: (TS17, RNA in situ) PMID:15031102
- Abraxas2: (TS19, RT-PCR) PMID:22383091
- Acan: (TS17, RT-PCR) PMID:15031101
- Acvr1: (TS18, immunohistochemistry) PMID:10704880; (TS16, immunohistochemistry) PMID:10704880
- Adap2: (TS15, RNA in situ) PMID:24711647; (TS17, RNA in situ) PMID:24711647
- Adarb1: (TS17, RNA in situ) PMID:12466854
- Adgra3: (TS17, RNA in situ) PMID:18848646
- Adgrg6: (TS19, RNA in situ) PMID:24082093; (TS15, RNA in situ) PMID:24082093
- Agpat3: (TS17, RNA in situ) PMID:12466854
- Agpat5: (TS17, RNA in situ) PMID:15031102
- Ahr: (TS19, immunohistochemistry) PMID:8589437
- Aif1l: (TS17, RNA in situ) PMID:15031102
- Aimp1: (TS18, RNA in situ) PMID:10878614
- Akr1a1 (aldo-keto reductase family 1, member A1): (TS15, RNA in situ) PMID:10842086; (TS17, RNA in situ) PMID:10842086
- Alcam: (TS17, RT-PCR) PMID:15031101
- Aldh1a1: (TS15, RNA in situ) PMID:16615129; (TS17, RNA in situ) PMID:16615129; 2 more
- Aldh1a2: (TS17, RNA in situ) PMID:33795231; (TS17, RNA in situ) PMID:9106168; 2 more
- Aldh1a3: (TS15, RNA in situ) PMID:11025231; (TS15, RNA in situ) PMID:16615129; 4 more
- Alx3: (TS17, RNA in situ) PMID:20059953
- Alyref: (TS19, RNA in situ) PMID:24146773
- Amer1: (TS15, RNA in situ) PMID:20503382
- Amer2: (TS15, RNA in situ) PMID:20503382
- Ankrd13a: (TS17, RNA in situ) PMID:15031102
- Anln: (TS17, RNA in situ) PMID:14720510
- Ano1: (TS17, RNA in situ) PMID:19059364
- Ano10: (TS17, RNA in situ) PMID:19059364
- Ano3: (TS17, RNA in situ) PMID:19059364
- Ano6: (TS17, RNA in situ) PMID:19059364
- Ano8: (TS17, RNA in situ) PMID:19059364
- Apaf1: (TS15, knock-in reporter) PMID:15105372; (TS17, knock-in reporter) PMID:15105372
- Apcdd1: (TS15, RNA in situ) PMID:16806848; (TS15, RNA in situ) PMID:15465500; 1 more
- App: (TS17, RNA in situ) PMID:12466854
- Arhgef16: (TS16, RNA in situ) PMID:14613977
- Arhgef25: (TS17, RNA in situ) PMID:15031102
- Arid1a: (TS17, RNA in situ) PMID:11318604; (TS15, RNA in situ) PMID:11318604
- Arid1b: (TS17, RNA in situ) PMID:21647563
- Arl1 (ADP-ribosylation factor-like 1): (TS17, RT-PCR) PMID:15031101
- Arnt: (TS17, immunohistochemistry) PMID:8589438; (TS17, RNA in situ) PMID:8589438
- Atp5pf: (TS17, RNA in situ) PMID:12466854
- Atp5po: (TS17, RNA in situ) PMID:12466854
- Axin2: (TS17, RNA in situ) PMID:33795231; (TS15, RNA in situ) PMID:33795231
- B3galt5: (TS17, RNA in situ) PMID:12466854
- Bace2: (TS17, RNA in situ) PMID:12466854
- Bach1: (TS17, RNA in situ) PMID:12466854
- Bambi: (TS17, RNA in situ) PMID:11165491
- Bcas3: (TS15, RNA in situ) PMID:16099728; (TS17, RNA in situ) PMID:16099728
- Bdnf: (TS17, RNA in situ) PMID:15817220
- Bhlhe22: (TS17, RNA in situ) PMID:14643684
- Bmp2: (TS17, RT-PCR) PMID:22705977; (TS17, RNA in situ) PMID:19393343
- Bmp4: (TS18, RNA in situ) PMID:15031102; (TS18, RNA in situ) PMID:9547240; 16 more
- Bmp7: (TS17, RNA in situ) PMID:19393343; (TS15, RNA in situ) PMID:8792608
- Bmper: (TS17, RNA in situ) PMID:14516682
- Brwd1: (TS17, RNA in situ) PMID:12466854
- Btg1: (TS17, RNA in situ) PMID:20059953
- Btg3: (TS17, RNA in situ) PMID:12466854
- Bub3: (TS19, RT-PCR) PMID:22383091
- C2cd2: (TS17, RNA in situ) PMID:12466854
- C5ar1: (TS15, RNA in situ) PMID:23420882; (TS17, RNA in situ) PMID:23420882
- Carm1: (TS15, RNA in situ) PMID:19598128
- Casp3: (TS19, immunohistochemistry) PMID:33795231; (TS17, immunohistochemistry) PMID:33795231
- Cavin2: (TS17, RNA in situ) PMID:20059953
- Cbr1: (TS17, RNA in situ) PMID:12466854
- Cbr3: (TS17, RNA in situ) PMID:12466854
- Cbs: (TS17, RNA in situ) PMID:12466854
- Ccnd2: (TS18, RNA in situ) PMID:15031102
- Cct8: (TS17, RNA in situ) PMID:12466854
- Cd83 (CD83 antigen): (TS17, RNA in situ) PMID:33795231
- Cdh1: (TS15, RNA in situ) PMID:10655586; (TS16, immunohistochemistry) PMID:3539943
- Cdh11: (TS15, RNA in situ) PMID:7750650; (TS17, RT-PCR) PMID:15031101
- Cdh3: (TS16, immunohistochemistry) PMID:3539943
- Cdip1: (TS17, RNA in situ) PMID:20059953
- Cdk17: (TS17, RT-PCR) PMID:15031101
- Cdk19: (TS18, RNA in situ) PMID:15031102
- Cdkn1c: (TS16, RNA in situ) PMID:7729684
- Cdon: (TS15, RNA in situ) PMID:10974670; (TS15, RNA in situ) PMID:29139542; 2 more
- Cenpq: (TS17, RNA in situ) PMID:15031102
- Cfap298: (TS17, RNA in situ) PMID:12466854
- Cfap410: (TS17, RNA in situ) PMID:12466854
- Cggbp1: (TS17, RT-PCR) PMID:15031101
- Chaf1b: (TS17, RNA in situ) PMID:12466854
- Chd7: (TS15, RNA in situ) PMID:16207732
- Chodl (chondrolectin): (TS17, RNA in situ) PMID:12466854
- Chst15: (TS19, RT-PCR) PMID:22383091
- Cited2: (TS15, RNA in situ) PMID:19598128
- Cldn14: (TS17, RNA in situ) PMID:12466854
- Cldn22: (TS17, RNA in situ) PMID:33795231
- Cldn6: (TS17, RNA in situ) PMID:18213590; (TS15, RNA in situ) PMID:18213590
- Cldn8: (TS17, RNA in situ) PMID:12466854
- Clu: (TS17, RT-PCR) PMID:15031101
- Cnbp: (TS15, RNA in situ)
- Cnot9: (TS17, RNA in situ) PMID:20059953; (TS17, RNA in situ) PMID:24146773
- Col12a1: (TS17, RT-PCR) PMID:15031101
- Col2a1: (TS18, immunohistochemistry) PMID:1879364; (TS16, immunohistochemistry) PMID:1879364; 4 more
- Col6a1: (TS17, RNA in situ) PMID:12466854
- Col6a2: (TS17, RNA in situ) PMID:12466854
- Col9a1: (TS17, RT-PCR) PMID:15031101
- Commd1 (COMM domain containing 1): (TS17, RNA in situ) PMID:17371845
- Cpxm2: (TS19, RT-PCR) PMID:22383091
- Crabp1: (TS15, immunohistochemistry) PMID:1966832
- Crabp2: (TS15, RNA in situ) PMID:1333403
- Crim1 (cysteine rich transmembrane BMP regulator 1): (TS18, RNA in situ) PMID:10642437
- Cryzl1 (crystallin zeta like 1): (TS17, RNA in situ) PMID:12466854
- Cstb: (TS17, RNA in situ) PMID:12466854
- Ctbp2: (TS19, RT-PCR) PMID:22383091; (TS17, knock-in reporter) PMID:12101226
- Cthrc1: (TS15, RNA in situ) PMID:16678498; (TS15, RNA in situ) PMID:18606138; 1 more
- Ctnnd2: (TS15, RNA in situ) PMID:16973151; (TS16, RNA in situ) PMID:16973151
- Ctxn3: (TS17, RNA in situ) PMID:33795231
- Cxadr: (TS17, RNA in situ) PMID:12466854
- Cxcl14: (TS17, RNA in situ) PMID:21038449; (TS15, RNA in situ) PMID:21038449
- Cyp26a1: (TS15, RNA in situ) PMID:9250660
- Cyp26c1: (TS15, RNA in situ) PMID:17047027
- Cytl1: (TS17, RT-PCR) PMID:15031101
- D16Ertd472e: (TS17, RNA in situ) PMID:12466854
- Dach1: (TS15, RNA in situ) PMID:9915577; (TS15, RNA in situ) PMID:11804780; 5 more
- Dach2: (TS17, RNA in situ) PMID:14695375
- Dact2: (TS17, RNA in situ) PMID:16881060
- Dag1: (TS15, immunohistochemistry) PMID:17676646
- Ddah2: (TS15, RNA in situ) PMID:19757398
- Ddb1: (TS17, RNA in situ) PMID:15031102
- Dip2a: (TS17, RNA in situ) PMID:12137943; (TS15, RNA in situ) PMID:12137943
- Dlg1: (TS17, knock-in reporter) PMID:11238884; (TS17, immunohistochemistry) PMID:11238884
- Dlk1: (TS18, RNA in situ) PMID:24860997
- Dll1 (delta like canonical Notch ligand 1): (TS17, RNA in situ) PMID:33795231; (TS16, RNA in situ) PMID:7671806; 3 more
- Dlx5: (TS17, RNA in situ) PMID:33795231; (TS17, RNA in situ) PMID:11748138; 17 more
- Dlx6: (TS15, RNA in situ) PMID:11069141; (TS19, RT-PCR) PMID:22914741; 1 more
- Dmtf1l: (TS19, RNA in situ) PMID:24146773; (TS17, RNA in situ) PMID:20059953; 1 more
- Dnmt3l (DNA methyltransferase 3-like): (TS17, RNA in situ) PMID:12466854
- Donson (downstream neighbor of SON): (TS17, RNA in situ) PMID:12466854
- Dop1b: (TS17, RNA in situ) PMID:12466854
- Drd2: (TS17, RNA in situ) PMID:8601467
- Drd3: (TS17, RNA in situ) PMID:8601467
- Drg1: (TS17, RNA in situ) PMID:15031102
- Dscam: (TS17, RNA in situ) PMID:12466854
- Dsp: (TS15, RNA in situ) PMID:17576135
- Dtna: (TS15, immunohistochemistry) PMID:15261837
- Dusp6: (TS17, RNA in situ) PMID:31956913
- Dusp9: (TS15, RNA in situ) PMID:18058922
- Dync1i1: (TS19, RT-PCR) PMID:22914741
- Dynlt1b: (TS17, RNA in situ) PMID:15031102
- Dyrk1a: (TS17, RNA in situ) PMID:12466854
- Ebf2: (TS17, RNA in situ) PMID:20059953
- Edn1: (TS19, RNA in situ) PMID:8575440; (TS17, RNA in situ) PMID:25725491; 1 more
- Eef1akmt2: (TS19, RT-PCR) PMID:22383091
- Eftud2: (TS17, RNA in situ) PMID:31276534
- Eif3h: (TS17, RT-PCR) PMID:15031101
- Ell2: (TS19, RNA in situ) PMID:24146773; (TS17, RNA in situ) PMID:24146773; 1 more
- Emid1: (TS17, RNA in situ) PMID:10322635
- Emp2: (TS15, RNA in situ) PMID:30773261
- En2: (TS17, RNA in situ) PMID:33795231
- Enpp2: (TS15, RNA in situ) PMID:17366625; (TS17, RNA in situ) PMID:20059953
- Epb41l2: (TS17, RT-PCR) PMID:15031101
- Epcip: (TS17, RNA in situ) PMID:12466854
- Epha4 (Eph receptor A4): (TS17, RNA in situ) PMID:11748138; (TS15, RNA in situ) PMID:11403717; 4 more
- Epha7: (TS15, RNA in situ) PMID:11403717; (TS15, RNA in situ) PMID:8541219; 1 more
- Ephb2: (TS19, immunohistochemistry) PMID:8134103; (TS17, immunohistochemistry) PMID:8134103
- Ephb4: (TS15, RNA in situ) PMID:11403717
- Erg: (TS17, RNA in situ) PMID:12466854
- Esrp1: (TS17, RNA in situ) PMID:23233200; (TS15, RNA in situ) PMID:23233200
- Esrrg: (TS15, immunohistochemistry) PMID:21138943; (TS17, RNA in situ) PMID:11025225
- Etl4: (TS17, knock-in reporter) PMID:9706697; (TS15, knock-in reporter) PMID:9706697
- Ets2: (TS17, RNA in situ) PMID:12128217; (TS17, RNA in situ) PMID:12466854; 1 more
- Etv4: (TS15, RNA in situ) PMID:33795231; (TS15, RNA in situ) PMID:9285689; 1 more
- Etv5: (TS17, RNA in situ) PMID:33795231; (TS17, RNA in situ) PMID:20059953; 5 more
- Eva1c: (TS17, RNA in situ) PMID:12466854
- Eya1: (TS15, knock-in reporter) PMID:18678597; (TS17, RNA in situ) PMID:15499560; 7 more
- Eya3: (TS15, RNA in situ) PMID:9006082; (TS17, RT-PCR) PMID:15031101
- Eya4: (TS17, RNA in situ) PMID:18219393; (TS17, RNA in situ) PMID:20059953; 2 more
- Ezh2: (TS15, immunohistochemistry) PMID:27465826; (TS17, immunohistochemistry) PMID:27465826; 1 more
- Fam168b: (TS18, RNA in situ) PMID:15031102
- Fam53b: (TS19, RT-PCR) PMID:22383091
- Fam89a: (TS17, RNA in situ) PMID:15031102
- Fem1c: (TS17, RNA in situ) PMID:20059953
- Fgf1: (TS17, RT-PCR) PMID:11335076
- Fgf10: (TS15, RNA in situ) PMID:12810586; (TS15, RNA in situ) PMID:16806848; 4 more
- Fgf15: (TS17, RNA in situ) PMID:12915315; (TS19, RNA in situ) PMID:12915315
- Fgf16: (TS18, RNA in situ) PMID:18773497; (TS15, RT-PCR) PMID:18565327; 4 more
- Fgf17: (TS15, RNA in situ) PMID:9651520
- Fgf18: (TS15, RNA in situ) PMID:9651520
- Fgf2: (TS17, RT-PCR) PMID:11335076
- Fgf3: (TS16, RNA in situ) PMID:15084464; (TS15, RNA in situ) PMID:10471511; 9 more
- Fgf7: (TS17, RT-PCR) PMID:11335076
- Fgf8: (TS17, RNA in situ) PMID:33795231; (TS17, RT-PCR) PMID:11335076; 2 more
- Fgf9: (TS17, RNA in situ) PMID:10474167; (TS15, RNA in situ) PMID:10474167
- Fgfr1: (TS17, RNA in situ) PMID:1667382; (TS17, RT-PCR) PMID:11335076
- Fgfr2: (TS17, RNA in situ) PMID:1667382; (TS17, RT-PCR) PMID:11335076; 1 more
- Fgfr3: (TS15, RNA in situ) PMID:14517998; (TS17, RT-PCR) PMID:11335076
- Fgfr4: (TS17, RT-PCR) PMID:11335076
- Fhl5: (TS17, RNA in situ) PMID:20059953
- Firre: (TS17, RNA in situ) PMID:31723143
- Fli1: (TS17, RNA in situ) PMID:24146773; (TS17, RNA in situ) PMID:12466854; 1 more
- Flnb: (TS17, RT-PCR) PMID:15031101
- Fmn2: (TS15, RNA in situ) PMID:10781961
- Fnbp4: (TS17, RNA in situ) PMID:15031102
- Foxg1: (TS15, immunohistochemistry) PMID:35878429; (TS17, RNA in situ) PMID:11748138
- Foxi1: (TS15, RNA in situ) PMID:9843211
- Foxj3: (TS15, RNA in situ) PMID:15366017
- Foxo1: (TS17, RNA in situ) PMID:20059953
- Foxp4: (TS17, RNA in situ) PMID:24146773; (TS17, RNA in situ) PMID:20059953; 1 more
- Frs2: (TS17, RNA in situ) PMID:11335123; (TS18, RNA in situ) PMID:11335123
- Frs3 (fibroblast growth factor receptor substrate 3): (TS17, RNA in situ) PMID:11335123
- Fscn1: (TS15, RNA in situ) PMID:15465486
- Fstl1: (TS17, RT-PCR) PMID:15031101
- Fzd1: (TS17, RNA in situ) PMID:10559494
- Fzd7: (TS17, RNA in situ) PMID:10559494
- Gabpa: (TS17, RNA in situ) PMID:12466854
- Gart (phosphoribosylglycinamide formyltransferase): (TS17, RNA in situ) PMID:12466854
- Gas1: (TS17, RNA in situ) PMID:29139542; (TS15, RNA in situ) PMID:29139542; 1 more
- Gata2: (TS19, RNA in situ) PMID:24146773; (TS17, RNA in situ) PMID:20059953; 1 more
- Gata3: (TS15, immunohistochemistry) PMID:11793341; (TS17, knock-in reporter) PMID:30126893; 9 more
- Gatd3a: (TS17, RNA in situ) PMID:12466854
- Gbx2: (TS17, RNA in situ) PMID:33795231; (TS17, RNA in situ) PMID:22705977; 12 more
- Gdf6: (TS17, RNA in situ) PMID:33795231
- Get1: (TS17, RNA in situ) PMID:12466854
- Gja1: (TS17, immunohistochemistry) PMID:1315676; (TS15, RNA in situ) PMID:9285645; 3 more
- Gjb2: (TS17, RNA in situ) PMID:16806848
- Gli1: (TS17, RNA in situ) PMID:14695375; (TS17, RNA in situ) PMID:24146773; 2 more
- Gli3: (TS19, RNA in situ) PMID:24146773; (TS17, RNA in situ) PMID:20059953; 1 more
- Gmeb1 (glucocorticoid modulatory element binding protein 1): (TS17, RNA in situ) PMID:15031102
- Gpc4: (TS16, RNA in situ) PMID:15830372; (TS15, RNA in situ) PMID:15830372
- Gpc6: (TS17, RNA in situ) PMID:15031102; (TS19, RNA in situ) PMID:10480909
- Gpr26 (G protein-coupled receptor 26): (TS19, RT-PCR) PMID:22383091
- Gpx4: (TS15, RNA in situ) PMID:16458079
- Grb10: (TS17, RNA in situ) PMID:15031102
- Grhl2: (TS17, RNA in situ) PMID:20059953
- Grik1: (TS17, RNA in situ) PMID:12466854
- Gsc: (TS17, RNA in situ) PMID:12913075
- Gtf2ird1: (TS17, RNA in situ) PMID:10861001
- H13: (TS15, RNA in situ) PMID:12972007; (TS15, RNA in situ) PMID:24063864
- H2bc4: (TS17, RNA in situ) PMID:12466854
- Hc: (TS15, RNA in situ) PMID:23420882; (TS17, RNA in situ) PMID:23420882
- Hdac1 (histone deacetylase 1): (TS19, RNA in situ) PMID:20979029; (TS16, RNA in situ) PMID:20979029
- Hdac2: (TS19, RNA in situ) PMID:20979029; (TS16, RNA in situ) PMID:20979029
- Hdac3: (TS19, RNA in situ) PMID:20979029; (TS16, RNA in situ) PMID:20979029
- Hdac5 (histone deacetylase 5): (TS17, RNA in situ) PMID:20059953
- Hdac7: (TS17, RNA in situ) PMID:20059953
- Hemk2: (TS17, RNA in situ) PMID:12466854
- Hes1: (TS17, RNA in situ) PMID:24146773; (TS17, RNA in situ) PMID:20059953; 1 more
- Hes2: (TS17, RNA in situ) PMID:20059953
- Hes6: (TS15, RNA in situ) PMID:11044617; (TS16, RNA in situ) PMID:11044617; 2 more
- Hey1: (TS17, RNA in situ) PMID:20059953; (TS17, RNA in situ) PMID:24146773; 1 more
- Heyl: (TS17, RNA in situ) PMID:33795231
- Hipk2: (TS15, RNA in situ) PMID:16537918
- Hlcs: (TS17, RNA in situ) PMID:12466854
- Hmga1: (TS17, RNA in situ) PMID:8957086
- Hmga2: (TS19, RNA in situ) PMID:7651535; (TS17, RNA in situ) PMID:20059953
- Hmgb3: (TS17, RNA in situ) PMID:15031102
- Hmgn1: (TS17, RNA in situ) PMID:12466854
- Hmgn2: (TS17, RT-PCR) PMID:15031101
- Hmx2: (TS17, RNA in situ) PMID:11091080; (TS17, RNA in situ) PMID:20059953; 3 more
- Hmx3: (TS17, RNA in situ) PMID:11748138; (TS17, RNA in situ) PMID:9389661; 16 more
- Hnrnpab: (TS19, RNA in situ) PMID:24146773
- Homez: (TS15, RNA in situ) PMID:12925734; (TS17, RNA in situ) PMID:12925734
- Hs6st1 (heparan sulfate 6-O-sulfotransferase 1): (TS15, RNA in situ) PMID:15499561
- Hsd17b12: (TS15, knock-in reporter) PMID:20130115
- Hsf2bp: (TS17, RNA in situ) PMID:12466854
- Hspa13: (TS17, RNA in situ) PMID:12466854
- Hspg2: (TS16, immunohistochemistry) PMID:8951060
- Htr2b: (TS15, immunohistochemistry) PMID:9165122
- Htr2c: (TS19, immunohistochemistry) PMID:10978843
- Hunk: (TS17, RNA in situ) PMID:12466854
- Id1: (TS16, RNA in situ) PMID:8405673; (TS19, RNA in situ) PMID:8989524
- Id2: (TS19, RNA in situ) PMID:8989524
- Id3: (TS17, RNA in situ) PMID:33795231; (TS17, RNA in situ) PMID:20059953; 4 more
- Id4: (TS19, RNA in situ) PMID:8989524
- Ifnar1: (TS17, RNA in situ) PMID:12466854
- Ifngr2: (TS17, RNA in situ) PMID:12466854
- Ift46: (TS17, RNA in situ) PMID:25722189
- Igf1r: (TS17, RNA in situ) PMID:22159122
- Igf2bp2: (TS17, RNA in situ) PMID:15031102
- Igf2bp3: (TS17, RNA in situ) PMID:15031102
- Il10rb: (TS17, RNA in situ) PMID:12466854
- Il17rd: (TS17, RNA in situ) PMID:15031102
- Insm1: (TS17, RNA in situ) PMID:33795231
- Irf6: (TS17, RNA in situ) PMID:20059953
- Irx1: (TS19, RNA in situ) PMID:24146773; (TS17, RNA in situ) PMID:9486539; 4 more
- Irx2: (TS15, RNA in situ) PMID:11520674; (TS15, RNA in situ) PMID:9486539; 1 more
- Irx3: (TS17, RNA in situ) PMID:9486539; (TS15, RNA in situ) PMID:9486539; 1 more
- Irx5: (TS15, RNA in situ) PMID:11520674
- Isl1: (TS17, immunohistochemistry) PMID:15817220
- Ism1: (TS15, RNA in situ) PMID:24675886
- Itgb2: (TS17, RNA in situ) PMID:12466854
- Itsn1: (TS17, RNA in situ) PMID:12466854
- Jag1: (TS17, immunohistochemistry) PMID:25778822; (TS17, immunohistochemistry) PMID:22705977; 8 more
- Jam2 (junction adhesion molecule 2): (TS17, RNA in situ) PMID:12466854
- Jarid2: (TS17, RNA in situ) PMID:20059953; (TS17, RNA in situ) PMID:24146773; 1 more
- Jmjd1c: (TS17, RNA in situ) PMID:20059953
- Jun: (TS17, RNA in situ) PMID:20059953
- Kank1: (TS17, RNA in situ) PMID:15031102
- Kcne1: (TS17, RNA in situ) PMID:12466854
- Kcnj15: (TS17, RNA in situ) PMID:12466854
- Kcns3: (TS17, RNA in situ) PMID:33795231
- Kctd11: (TS16, RNA in situ) PMID:12186855
- Kdm1a: (TS17, immunohistochemistry) PMID:29370269
- Kdm5a: (TS17, RNA in situ) PMID:20059953
- Kif13a: (TS17, RNA in situ) PMID:11374900
- Kin: (TS17, RNA in situ) PMID:20059953
- Kirrel1: (TS15, RNA in situ) PMID:22205279
- Kirrel2: (TS15, RNA in situ) PMID:22205279; (TS17, RNA in situ) PMID:22205279
- Kirrel3 (kirre like nephrin family adhesion molecule 3): (TS17, RNA in situ) PMID:22205279; (TS15, RNA in situ) PMID:22205279
- Kit: (TS17, RNA in situ) PMID:7536655; (TS17, RNA in situ) PMID:9811881
- Klf5: (TS18, RNA in situ) PMID:17576135; (TS15, knock-in reporter) PMID:18983969
- Kremen1: (TS17, RNA in situ) PMID:11267660; (TS17, RNA in situ) PMID:12421700; 1 more
- Krt18: (TS17, RNA in situ) PMID:12533792
- Krtap11-1: (TS17, RNA in situ) PMID:12466854
- Krtap12-1: (TS17, RNA in situ) PMID:12466854
- Lamc2: (TS17, RNA in situ) PMID:33795231
- Lats1: (TS17, RNA in situ) PMID:15031102
- Lbh: (TS15, RNA in situ) PMID:11336496
- Lca5: (TS17, RNA in situ) PMID:12466854
- Lcor: (TS17, RNA in situ) PMID:20059953
- Lfng: (TS18, RNA in situ) PMID:9547240; (TS15, RNA in situ) PMID:14623822; 10 more
- Lhx2: (TS17, RNA in situ) PMID:20059953; (TS17, RNA in situ) PMID:24146773
- Lin28a: (TS17, RNA in situ) PMID:15031102; (TS15, RNA in situ) PMID:18077221
- Lipg: (TS17, RNA in situ) PMID:15576837
- Lmo4: (TS17, RNA in situ) PMID:24146773; (TS17, RNA in situ) PMID:33795231; 7 more
- Lmo7: (TS17, RNA in situ) PMID:19035355
- Lmx1a: (TS17, knock-in reporter) PMID:21440093; (TS19, RNA in situ) PMID:24146773; 8 more
- Lrba: (TS17, RNA in situ) PMID:19482073
- Lrfn1: (TS17, RNA in situ) PMID:18848646
- Lrfn4: (TS17, RNA in situ) PMID:18848646
- Lrig1: (TS17, RNA in situ) PMID:18848646
- Lrig2: (TS17, knock-in reporter) PMID:24086156
- Lrig3: (TS17, RNA in situ) PMID:18848646
- Lrrc14 (leucine rich repeat containing 14): (TS18, RNA in situ) PMID:19720120
- Lrrc3: (TS17, RNA in situ) PMID:12466854
- Lrrc4: (TS17, RNA in situ) PMID:18848646
- Lrrc4b: (TS17, RNA in situ) PMID:18848646
- Lrrn1: (TS17, RNA in situ) PMID:18848646; (TS17, RNA in situ) PMID:12923295
- Lrrtm1: (TS16, RNA in situ) PMID:16860615
- Lss: (TS17, RNA in situ) PMID:12466854
- Ltn1: (TS17, RNA in situ) PMID:12466854
- Lum: (TS17, RT-PCR) PMID:15031101
- Lypd1: (TS17, RT-PCR) PMID:15031101
- Mab21l2: (TS17, RNA in situ) PMID:19482073
- Map3k5: (TS17, RNA in situ) PMID:17602894
- Map3k7cl: (TS17, RNA in situ) PMID:12466854
- Mapk1ip1l: (TS16, RNA in situ) PMID:15031102
- Marcks: (TS17, RNA in situ) PMID:15031102
- Marcksl1: (TS17, RNA in situ) PMID:8700893
- Mbnl2: (TS15, RNA in situ) PMID:12915312
- Mbnl3: (TS15, RNA in situ) PMID:12915312
- Mcc: (TS15, RNA in situ) PMID:22016184; (TS15, knock-in reporter) PMID:22016184
- Mcm3ap: (TS17, RNA in situ) PMID:12466854
- Mcts2: (TS15, RNA in situ) PMID:24063864
- Mdk: (TS17, RT-PCR) PMID:15031101; (TS15, RNA in situ) PMID:1689730
- Mef2d: (TS15, RNA in situ) PMID:8614558
- Meis2: (TS17, RNA in situ) PMID:20059953; (TS17, RNA in situ) PMID:24146773; 3 more
- Memo1 (mediator of cell motility 1): (TS17, RNA in situ) PMID:12466854
- Men1: (TS17, RNA in situ) PMID:20059953
- Mettl13: (TS19, RNA in situ) PMID:29408807
- Mfng: (TS17, RNA in situ) PMID:9187150
- Mga: (TS17, knock-in reporter) PMID:29066359; (TS19, knock-in reporter) PMID:29066359
- Mir103-1: (TS17, RNA in situ) PMID:20558326; (TS15, RNA in situ) PMID:20558326
- Mir103-2: (TS15, RNA in situ) PMID:20558326; (TS17, RNA in situ) PMID:20558326
- Mir107: (TS17, RNA in situ) PMID:20558326; (TS15, RNA in situ) PMID:20558326
- Mir130a: (TS15, RNA in situ) PMID:20558326; (TS17, RNA in situ) PMID:20558326
- Mir130b: (TS17, RNA in situ) PMID:20558326; (TS15, RNA in situ) PMID:20558326
- Mir182: (TS15, RNA in situ) PMID:19602392; (TS17, RNA in situ) PMID:20467336
